medium-chain fatty acid transport (GO:0001579)
Homo sapiens, miEAA, GO Annotations indirect mature

microRNAs (135):
- hsa-miR-1-3p
- hsa-miR-103a-2-5p
- hsa-miR-1224-3p
- hsa-miR-1233-5p
- hsa-miR-1234-3p
- hsa-miR-1249-5p
- hsa-miR-1260a
- hsa-miR-1260b
- hsa-miR-1273h-5p
- hsa-miR-1321
- hsa-miR-149-3p
- hsa-miR-16-5p
- hsa-miR-1827
- hsa-miR-185-3p
- hsa-miR-1910-3p
- hsa-miR-193b-5p
- hsa-miR-199a-5p
- hsa-miR-19a-3p
- hsa-miR-19b-3p
- hsa-miR-23a-3p
- hsa-miR-2467-3p
- hsa-miR-30b-3p
- hsa-miR-30d-5p
- hsa-miR-3121-5p
- hsa-miR-3151-5p
- hsa-miR-3170
- hsa-miR-3183
- hsa-miR-3191-5p
- hsa-miR-326
- hsa-miR-330-5p
- hsa-miR-335-5p
- hsa-miR-340-3p
- hsa-miR-3612
- hsa-miR-3614-5p
- hsa-miR-3664-3p
- hsa-miR-3680-5p
- hsa-miR-3689a-3p
- hsa-miR-3689b-3p
- hsa-miR-3689c
- hsa-miR-377-5p
- hsa-miR-3929
- hsa-miR-3937
- hsa-miR-3977
- hsa-miR-4252
- hsa-miR-4257
- hsa-miR-4271
- hsa-miR-4283
- hsa-miR-4433a-3p
- hsa-miR-4478
- hsa-miR-4489
- hsa-miR-4492
- hsa-miR-4498
- hsa-miR-4505
- hsa-miR-4510
- hsa-miR-4537
- hsa-miR-455-3p
- hsa-miR-4684-5p
- hsa-miR-4695-5p
- hsa-miR-4711-5p
- hsa-miR-4723-3p
- hsa-miR-4725-3p
- hsa-miR-4728-5p
- hsa-miR-4731-5p
- hsa-miR-4739
- hsa-miR-4740-3p
- hsa-miR-4746-3p
- hsa-miR-4747-5p
- hsa-miR-4756-5p
- hsa-miR-4768-3p
- hsa-miR-4779
- hsa-miR-4798-3p
- hsa-miR-485-5p
- hsa-miR-5001-5p
- hsa-miR-5004-5p
- hsa-miR-510-5p
- hsa-miR-512-5p
- hsa-miR-518c-5p
- hsa-miR-5196-5p
- hsa-miR-552-3p
- hsa-miR-5690
- hsa-miR-5694
- hsa-miR-5787
- hsa-miR-6086
- hsa-miR-6127
- hsa-miR-6129
- hsa-miR-6130
- hsa-miR-6133
- hsa-miR-6134
- hsa-miR-6499-3p
- hsa-miR-650
- hsa-miR-6500-3p
- hsa-miR-6511a-3p
- hsa-miR-6511a-5p
- hsa-miR-6511b-3p
- hsa-miR-6515-5p
- hsa-miR-6516-5p
- hsa-miR-665
- hsa-miR-6715a-3p
- hsa-miR-6715b-3p
- hsa-miR-6729-3p
- hsa-miR-6764-3p
- hsa-miR-6769b-3p
- hsa-miR-6771-3p
- hsa-miR-6778-5p
- hsa-miR-6779-5p
- hsa-miR-6780a-5p
- hsa-miR-6780b-5p
- hsa-miR-6783-5p
- hsa-miR-6785-5p
- hsa-miR-6797-5p
- hsa-miR-6799-5p
- hsa-miR-6807-5p
- hsa-miR-6817-3p
- hsa-miR-6824-3p
- hsa-miR-6827-3p
- hsa-miR-6840-3p
- hsa-miR-6855-5p
- hsa-miR-6872-5p
- hsa-miR-6883-5p
- hsa-miR-6884-5p
- hsa-miR-6885-3p
- hsa-miR-6892-3p
- hsa-miR-6894-5p
- hsa-miR-7106-5p
- hsa-miR-7107-5p
- hsa-miR-7151-3p
- hsa-miR-7154-3p
- hsa-miR-7155-5p
- hsa-miR-7160-5p
- hsa-miR-7162-3p
- hsa-miR-762
- hsa-miR-764
- hsa-miR-7854-3p
- hsa-miR-7977
- hsa-miR-92a-2-5p
